mesenchymal cell differentiation involved in bone development (GO:1901706)
Rattus norvegicus, miEAA, GO Annotations indirect mature

microRNAs (2):
rno-miR-21-5p, rno-miR-222-3p
